# fibrochondrogenesis 1

Organism: Homo sapiens
Source: Alliance of Genome Resources disease annotations
Evidence codes: IAGP association of genotype and phenotype

A fibrochondrogenesis that is characterized by a flat midface with a small nose and anteverted nares, significant shortening of all limb segments but relatively normal hands and feet, and a small bell-shaped thorax with a protuberant abdomen and that has material basis in compound heterozygous mutation in the COL11A1 gene on chromosome 1p21.

Associated genes (1):
- COL11A1 (collagen type XI alpha 1 chain): implicated, IAGP

Identifier: DOID:0080672
Synonyms: FBCG1
Parent terms: is a autosomal recessive disease; is a fibrochondrogenesis
